lung growth
Homo sapiens, Gene Ontology annotations

The increase in size or mass of a lung. In all air-breathing vertebrates the lungs are developed from the ventral wall of the oesophagus as a pouch which divides into two sacs. In amphibians and many reptiles the lungs retain very nearly this primitive sac-like character, but in the higher forms the connection with the esophagus becomes elongated into the windpipe and the inner walls of the sacs become more and more divided, until, in the mammals, the air spaces become minutely divided into tubes ending in small air cells, in the walls of which the blood circulates in a fine network of capillaries. In mammals the lungs are more or less divided into lobes, and each lung occupies a separate cavity in the thorax.

Identifier: GO:0060437
Parent terms: is a organ growth; part of lung development
Child terms with annotated genes: secretion by lung epithelial cell involved in lung growth (2)
Aspect: biological process
Evidence codes: ISS sequence or structural similarity

Genes annotated directly (1):
- MIR17HG (miR-17-92a-1 cluster host gene): involved in, ISS

Further genes annotated to more specific terms (2):
- FGF7 (fibroblast growth factor 7)
- FGF10 (fibroblast growth factor 10)
